# AC018766.4

Organism: Homo sapiens
Source: miEAA, NPInter mature

microRNAs (16):
hsa-miR-138-2-3p, hsa-miR-149-3p, hsa-miR-15b-5p, hsa-miR-16-1-3p, hsa-miR-195-3p, hsa-miR-27b-3p, hsa-miR-296-3p, hsa-miR-3064-3p, hsa-miR-330-3p, hsa-miR-340-5p, hsa-miR-424-5p, hsa-miR-485-3p, hsa-miR-497-3p, hsa-miR-6504-3p, hsa-miR-665, hsa-miR-6835-3p
